Disease: Branchioma
Species: Homo sapiens
Database: DisGeNET, all sources
UMLS: C0006131
Class: Congenital Abnormality

Score 0.1 to 0.3 (5):
- EYA1 (EYA transcriptional coactivator and phosphatase 1)
- RPL10 (ribosomal protein L10)
- SIX1 (SIX homeobox 1)
- PUF60 (poly(U) binding splicing factor 60)
- SIX5 (SIX homeobox 5)

Score below 0.1, mostly text-mined (5):
CDKN2A, DNTT, ESR1, NPC1, MIB1
